PMC5325354-oncotarget-07-63166-s008.xls-regression Vs Normal up-Unnamed 17
Homo sapiens, Enrichr library Rummagene signatures

Study: PMC5325354
Set type: gene sets mined from supplementary tables of open-access papers
Resource: https://rummagene.com/

Labelled up (587):
PDP2, LUZP1, HOXC4, EOLA1, ADAMTS16, CPT1B, SUMO1, LYPD6B, LRRC37A3, ZNF236, SLC1A5, UGT1A3, DDX3X, SERHL2, THAP7, CPE, PHF3, COL26A1, DDX5, SETSIP, ADAM33, EHMT2, PSMD5, BRCA1, SOX21,
ZDHHC9, SERPINE1, TAF1L, TASP1, IL20RB, SLC32A1, RPS10, SRP9, POC1A, ADIPOQ, RUNX1, LMO3, ZC3H11A, CCDC74A, SARDH, LRRC8B, LAMA3, GHRL, TVP23C, WDR47, TRMT61A, NR2F1, ENO1, HSPA4L, TBCA,
UBXN7, DIP2C, PURA, SRSF11, ST6GALNAC6, PACSIN1, F9, CCDC50, TNRC6A, CCND3, AASDH, KLHDC10, AAGAB, UCHL5, KDM2A, ADPGK, CFAP95, RRP9, RERE, GLIS2, MYH10, ZBTB37, GLDC, RBBP9, CNNM3,
BGN, VIM, ST6GALNAC3, NHLRC2, KIF11, CA6, FRMPD4, FYRD1, AKR1C2, H1-10, RAB11FIP5, ZNHIT1, DCAF4L2, TMEM184B, HOXC10, SPTLC1, PARP3, HSF2BP, PPM1H, FAM114A1, HBA1, IGLL1, PPP2R2A, ZNF341, UGT1A8,
BRPF3, ASCC3, GATAD2B, SPTBN5, STAG2, DTX2, CDC42BPA, GPC3, EEIG1, PRKCZ, RABL2B, LONP2, CWH43, CFAP61, SOX2, TNPO1, PGM5, CNTF, ZIC4, HNRNPA1L3, SET, CAB39, DNAH17, SNX8, PARD3,
ANKRD44, KIF13A, SLC15A4, ZMAT1, ZNF841, HOXA13, IQSEC2, MDM4, PDZD2, DCAF4, UGT1A4, ATP6V0A2, TFDP2, VWA5B2, EIF2B3, RBM39, CRIPT, PTCD1, ASAP2, NME2P1, SERF1A, INKA2, FAM186B, LHPP, ZFP91,
TAF1, RORA, TRIM3, INPP5K, FBXL18, SGCA, KIZ, LTBP1, LRRC37B, ZNF267, TVP23C-CDRT4, ECE2, DNASE1L1, HNRNPA1, RIMBP2, MRGPRG, TIMCC, HAUS3, TSBP1, SACS, ALS2, SBDS, GSTM4, TBC1D5, PCBD2,
CCNT2, SLIT1, ELK4, GGT7, SVIL, MFAP3, PDIA5, RCAN1, IGFBP7, CHIC1, ACY1, H2AZ2, FCMR, PKP2, AK4, TSPAN9, ZCCHC7, SIAE, POLR1E, LRRC37A2, KDM5C, SCP2D1, PJA2, HNRNPA1L2, UHMK1,
CFLAR, UGT1A7, CCT4, CCN4, KCNQ1, AKT3, CIRBP, DACH1, HID1, TP73, RHBDL2, DISC1, SYN2, CSMD3, CASTOR2, TMEM41B, CBX5, ECSIT, ARMC9, RABL3, SCCPDH, RBM15, POLQ, INTS2, NUDCD3,
H2AC19, TEX261, ACMSD, CENPF, ADAMTS2, PLPP1, FNDC3A, HBA2, FAM222B, RPSA, DESI1, MYCBP, RPS20, IRF2BPL, CDK11B, CEBPZ, TFIP11, CELF4, SNIP1, UBE3A, HAPLN4, TNFAIP6, CNTROB, HPSE2, SPDEF,
WHR1, TMCC2, SYNDIG1, ARAP1, ST6GALNAC4, ZEB2, ZNF532, EOLA2, SMARCAL1, SECISBP2L, HIF1A, NME2, CEP295, PHKA1, CERKL, SIPA1L3, CPSF4, SLC2A5, SMN2, AGAP1, SPIDR, TLR9, ADRA1B, TNXA, RBM10,
ZNF836, STIM1, UGT1A6, PTPRG, IL17RD, UGT1A10, ALG3, FAM185A, PRRT3, CTSK, RGL2, PTPRD, EDA, SHANK2, EIF3L, FOXD1, TMEM44, TPT1, FKBP5, RDX, HOXD1, DNPEP, POLA1, PMS2, STXBP4,
MBNL2, ATP11C, CCDC90B, ADAP2, ERGIC3, AKR1C4, HERPUD2, TNXB, GPR62, RAB3B, DOP1A, MCF2, CHD6, MELTF, FCHSD2, PLXNA2, DGKI, NUFIP2, SAPCD2, ENG, PPARA, WDTC1, USP21, RANBP2, GABPB1,
DACH2, TMX2, NR1D1, FAR1, TMEM62, ABL2, NPHP1, MCMDC2, SYTL4, URI1, NEK7, SMARCA5, STK3, GLG1, TSNAX, JMJD1C, RPS15A, HOXD13, FGF14, WASH4P, DYNLL2, HOXB5, RPL29, DCAF4L1, POT1,
ATXN1, KMT2E, ZNF318, WASH6P, MAGI1, DNAJB1, PCCA, SNRPN, SRSF6, PDE4D, UBAP1, BASP1, PTPRS, BANK1, CCSER2, COLEC11, AGPS, LRRC37A, ME1, SPI1, CASK, IRAK3, DTL, UGT1A9, ZNF8,
SND1, TMPRSS6, DLG1, MAPKAPK5, COX11, ANAPC13, NLK, FER, CASTOR3P, KIF19, UNKL, MRPL20, MTX1, RNF11, KATNAL1, GPAT2, DNM3, RSRC1, MEF2B, RALY, MACC1, XKR4, PSMD7, MICU2, PARG,
CTNNA2, TATDN2, BORCS6, AKR1C3, MCCC1, ATP1A1, PTPRT, ABLIM3, VWA8, SETD7, RGS7, GNAS, LEPROTL1, FARS2, CAMTA1, RPS9, PCBP4, GALNT15, VTI1A, DUSP4, TMC1, SLC39A14, WNK3, TIGAR, TOM1L1,
NDUFB11, MEI1, ADGRV1, SLC4A5, LDLRAD3, LIMS1, CORIN, RPS2, STMN1, ABHD11, GJB3, PGM3, EPS15L1, CLASP2, KIF24, MATN1, KPNA4, GBE1, RPSA2, LPP, PDE4DIP, WDFY3, ZNF106, GRAMD2B, GAD1,
COMMD6, TXNRD2, KCNJ4, ALAS1, PIK3R3, TNPO3, CHD8, PIP5KL1, AFAP1L1, FAM156A, CCDC74B, MAT2A, UNC5C, ZSWIM6, CAP2, SERHL, DUSP7, FAM156B, PRRC2C, TMEM51, RFXANK, HAUS7, RARRES1, PDIA3, SNURF,
ZC3H11B, DRC8, ABHD14A, MPND, GOLGA3, CDK11A, BABAM2, SLC24A2, GTF3C3, KCNAB1, RRAGC, AKR1C1, CCAR2, DPM2, GNPTG, BTBD10, SPATA17, HOXC6, IARS2, CHKB, H2AC18, SEMA6A, CCDC22, AIMP2, PDE11A,
HOXB6, RABL2A, RABGAP1L, HNRNPU, LEPR, PIKFYVE, FBXO11, PCNP, ILRUN, SERF1B, DHDDS, SDK1, SDK2, CLK3, CHCHD5, AHCYL2, EEF1G, WASH2P, WASHC1, KICS2, PTPRF, DMXL1, TRPC7, RABGAP1, PITPNA,
LNPEP, TVP23B, WASH3P, FANCC, LPXN, RPL21, XRRA1, PPP1R12B, PAX2, TRNAU1AP, TBC1D22A, SEC24C, CEP63, XCR1, AK4P3, LRRC8C, AK1, BORCS8, TUBA4A, KCNQ3, PIGK, SEMA4D, NME1-NME2, HOXC11, SIAH1,
BCOR, CRAT, SPTBN1, SAT1, ABHD14B, TAOK1, GPR157, NDST3, THRA, NOL10, TPT1P8, IGF2, DESI2, TRAPPC1, SMN1, PPOX, FER1L5, ERAP1, ADAM12, CDIPT, IL6ST, TAX1BP3, ZNFX1, SCOC, EHBP1,
MNX1, IGLL5, CDRT4, MAPRE2, UGT1A5, NFIC, SMOC1, SLC2A7, BORCS8-MEF2B, CCNL2, STAM2, ZFHX3
